microRNA set: CASZ1
Species: Homo sapiens
Database: miEAA, NPInter mature

microRNAs (16):
- hsa-miR-1243
- hsa-miR-1283
- hsa-miR-1297
- hsa-miR-148a-3p
- hsa-miR-148b-3p
- hsa-miR-152-3p
- hsa-miR-2116-3p
- hsa-miR-219a-1-3p
- hsa-miR-26a-2-3p
- hsa-miR-26b-3p
- hsa-miR-3185
- hsa-miR-421
- hsa-miR-4465
- hsa-miR-571
- hsa-miR-578
- hsa-miR-633
